Organism: Homo sapiens
Source: miEAA, GO Annotations indirect mature

microRNAs (137):
- hsa-let-7b-5p
- hsa-miR-1224-3p
- hsa-miR-1236-3p
- hsa-miR-1260a
- hsa-miR-1260b
- hsa-miR-1271-5p
- hsa-miR-1275
- hsa-miR-1305
- hsa-miR-143-3p
- hsa-miR-15a-5p
- hsa-miR-15b-5p
- hsa-miR-16-5p
- hsa-miR-181a-5p
- hsa-miR-181b-5p
- hsa-miR-181c-5p
- hsa-miR-181d-5p
- hsa-miR-183-5p
- hsa-miR-1909-3p
- hsa-miR-195-5p
- hsa-miR-196a-5p
- hsa-miR-1972
- hsa-miR-205-5p
- hsa-miR-214-3p
- hsa-miR-2276-5p
- hsa-miR-2681-3p
- hsa-miR-26b-5p
- hsa-miR-27a-3p
- hsa-miR-27b-3p
- hsa-miR-3124-3p
- hsa-miR-3151-5p
- hsa-miR-3191-5p
- hsa-miR-326
- hsa-miR-329-3p
- hsa-miR-330-5p
- hsa-miR-335-3p
- hsa-miR-335-5p
- hsa-miR-3611
- hsa-miR-3616-5p
- hsa-miR-3619-5p
- hsa-miR-362-3p
- hsa-miR-3660
- hsa-miR-373-3p
- hsa-miR-374a-5p
- hsa-miR-374b-5p
- hsa-miR-375-3p
- hsa-miR-378a-5p
- hsa-miR-3941
- hsa-miR-424-5p
- hsa-miR-4262
- hsa-miR-4267
- hsa-miR-4270
- hsa-miR-4275
- hsa-miR-4299
- hsa-miR-4433a-3p
- hsa-miR-4433b-5p
- hsa-miR-4434
- hsa-miR-4441
- hsa-miR-4447
- hsa-miR-4450
- hsa-miR-4456
- hsa-miR-4457
- hsa-miR-4469
- hsa-miR-4472
- hsa-miR-4496
- hsa-miR-4516
- hsa-miR-4525
- hsa-miR-4526
- hsa-miR-4531
- hsa-miR-4665-5p
- hsa-miR-4723-5p
- hsa-miR-4739
- hsa-miR-4768-3p
- hsa-miR-4770
- hsa-miR-4773
- hsa-miR-4793-5p
- hsa-miR-4795-5p
- hsa-miR-491-5p
- hsa-miR-497-5p
- hsa-miR-501-5p
- hsa-miR-5010-5p
- hsa-miR-513a-5p
- hsa-miR-518c-5p
- hsa-miR-526b-5p
- hsa-miR-532-3p
- hsa-miR-541-3p
- hsa-miR-548q
- hsa-miR-551b-5p
- hsa-miR-5684
- hsa-miR-5698
- hsa-miR-5703
- hsa-miR-573
- hsa-miR-595
- hsa-miR-603
- hsa-miR-604
- hsa-miR-6077
- hsa-miR-6081
- hsa-miR-6088
- hsa-miR-6165
- hsa-miR-625-5p
- hsa-miR-642a-5p
- hsa-miR-647
- hsa-miR-6511a-3p
- hsa-miR-6511b-3p
- hsa-miR-654-5p
- hsa-miR-670-3p
- hsa-miR-6722-3p
- hsa-miR-6742-5p
- hsa-miR-6750-3p
- hsa-miR-6754-5p
- hsa-miR-6764-3p
- hsa-miR-6769a-5p
- hsa-miR-6769b-5p
- hsa-miR-6780a-3p
- hsa-miR-6796-5p
- hsa-miR-6824-3p
- hsa-miR-6825-5p
- hsa-miR-6838-5p
- hsa-miR-6857-5p
- hsa-miR-6870-5p
- hsa-miR-6881-3p
- hsa-miR-6892-3p
- hsa-miR-7-5p
- hsa-miR-7106-5p
- hsa-miR-7111-3p
- hsa-miR-7111-5p
- hsa-miR-761
- hsa-miR-765
- hsa-miR-766-5p
- hsa-miR-7978
- hsa-miR-8064
- hsa-miR-8485
- hsa-miR-877-3p
- hsa-miR-889-5p
- hsa-miR-92a-2-5p
- hsa-miR-93-3p
- hsa-miR-96-3p
- hsa-miR-96-5p

microRNA set: ATP transport (GO:0015867)
